Organism: Homo sapiens
Source: Harmonizome dataset COSMIC Cell Line Gene CNV Profiles
Set type: cell line
Association: gene-cell line associations by copy number variation of gene across cell lines
Measurement: copy number variation by microarray

High copy number (1):
PWRN1

Low copy number (10):
- LOC728323
- SLF1 (SMC5/6 complex localization factor 1)
- MCTP1 (multiple C2 and transmembrane domain containing 1)
- KRTAP2-4 (keratin associated protein 2-4)
- KRTAP2-3 (keratin associated protein 2-3)
- NCKAP5 (NCK associated protein 5)
- DEFA10P (defensin alpha 10, pseudogene)
- OR52N5 (olfactory receptor family 52 subfamily N member 5)
- FFAR3 (free fatty acid receptor 3)
- OR52N1 (olfactory receptor family 52 subfamily N member 1)

Gene list: K2
cell line derived from -666 (Catalogue of Somatic Mutations In Cancer)
